# PPARA (peroxisome proliferator activated receptor alpha)

Organism: Homo sapiens
Source: ChEA3 tissue library, lymphatic
Content: genes co-expressed with the factor in samples of this tissue

Co-expressed genes (300):
RNF24, GNRHR2, FBXW2, IL6STP1, ANKUB1, MTO1, CSF2RA, TMC5, NR2C2, ST8SIA4, SCAND3, SLC24A4, YIPF6, STX11, FPR2, AP5B1, RPL23A, CSKMT, NPM1P14, SULT1B1, CTD-2647E9.1, AC108868.3, CDC5L, NDUFS7, HES7,
KCNK3, RP11-849F2.10, TRO, UST, RP11-701H24.9, CYP2D7, PILRA, TMEM107, LGMNP1, CTC1, EVI5, CLEC4E, UBE2W, OTUD6A, CH17-260O16.1, DKC1, RPS28P1, RP11-568A7.1, PGPEP1, FSD2, PGLYRP1, HIGD1A, TM2D1, AAK1, SNX27,
ZNF208, KCTD19, TUBBP2, ZNF788P, RP11-379P1.4, BEST1, RP11-282M24.1, RP11-405P11.1, RP11-453D21.1, TXNDC16, RP11-244K5.7, IMPA2, DUTP3, RP11-350G8.4, RP11-559N14.6, RABGGTB, EMC3-AS1, RP11-144C9.1, ZNF429, SIAE, RP1-69E11.3, FUT6, C19orf48P, TMEM170B, IGLL4P,
RPL21, NOP56, UBE4B, GTF2F2P2, CCNP, HIPK2, RANBP1, IRGQ, TRIM25, RP13-313G19.2, CDS2, ZBTB7A, ZNF554, CLEC7A, GU182343.5, FTH1P3, RP11-244C20.2, CRIPTOP6, MS4A6A, SSR4P1, MS4A6E, NOTO, CYCSP42, RP11-529O20.2, RBMX,
IRS2, RP11-31H15.2, CTC-360J11.7, NLRP12, VMP1, CD300LB, RP11-648O15.1, ZNF675, DNM3, MIGA1, RP11-340I6.4, TAF1D, MTND3P8, RP11-539D10.2, ZNF106, CBL, GCA, CD177P1, PNPLA3, SNRPGP7, DEFB136, TRBV21OR9-2, RPL36P19, RP11-210L7.1, TMEM212,
CLCN5, RP11-568J23.7, MTND4LP11, NAMPTP1, AC005822.1, RP11-15J23.1, ASB18, VN1R92P, TXNL4A, ALDH7A1P4, POU5F1P7, OR5D15P, PANK2, RP11-561C5.1, RP11-1042B17.4, WI2-2373I1.1, RP11-618K16.4, RP11-822P1.1, RP11-421N10.1, OR4A7P, GPN3P1, RP11-12D5.6, ASB1, ABHD17C, SNRPGP16,
AC006133.3, RBSN, ZMYM2, SLC7A8, CTD-2127O16.2, AC004022.7, HPS6, OR4A9P, AC138472.4, EXD1, RP1-63P18.2, RP11-212P7.1, RP11-508N22.6, AC073464.6, RP11-494I9.1, CH17-248H7.2, KLF15, PTMAP6, RRAGD, RP11-84O12.3, GALK2, ACTR6P1, RP11-373A6.1, RP11-745A24.3, AC018696.4,
CH17-333M13.2, FOXK1, AC090625.1, RP11-68L18.2, CTC-320C6.1, CDY17P, RP11-769N22.2, HIGD1AP13, OR2AQ1P, RP11-756D7.1, ASS1P7, RP11-289E15.1, PCBD2, RP11-108F14.1, ZNF516, ACSL1, AP000350.8, RP11-30P21.2, DEFA7P, TSPAN13, GNG5B, MTND6P33, RP11-841C19.4, RP11-665E10.3, TOMM22P3,
QTRT1P1, TRBJ2-3, RP13-146A14.1, RP11-666A1.7, LRP2BP, RP11-779O18.4, ZFAND6, AP1S2P1, RP11-289I10.3, RP11-61G24.1, RP11-589B3.7, RP1-276J11.3, RP11-419C5.3, RP11-43A1.1, RP11-510N19.2, MYL10, ZC3HAV1, LSM6P2, RP11-321E2.11, RP11-1292F20.1, RP11-457P14.6, AC016727.3, RP11-131K17.1, DUX4L21, AC009947.2,
RP6-166C19.22, RP11-275O18.1, NEK4P1, AC009947.5, AC006539.6, GU182352.4, RPL34P29, UQCRHP4, CH17-219N22.1, LSM1P2, OR2AH1P, TSPY16P, RP11-321E2.10, FTH1P9, GNL3, TRAPPC2P10, LNX2, RBMY2KP, OR5BN2P, AC006445.1, RP11-111A24.1, USP17L27, USP17L28, USP17L29, USP17L30,
RP11-1008M1.1, SYCP3, DNAJC19P4, RP11-812D23.1, AC007040.11, RP11-550A9.1, UBAP2L, RFKP2, AC023274.4, RP4-775C13.2, RP11-74M13.3, LARP1BP3, PIGPP4, CTD-2197M16.1, RP11-390C19.1, KIAA0232, TSPY18P, TSPY19P, RP11-466P24.5, RP5-837O21.8, AP000445.2, AC005777.3, AC063979.1, MTATP6P21, SLC20A1P3,
OR6C72P, RP11-88H1.1, GEMIN2P1, RBMY2AP, XKRYP3, XKRYP6, AC011233.2, CTA-369K23.1, HSFY6P, MTCO2P7, MTND1P29, RP11-284H12.1, RP11-488I4.2, RP11-510D21.2, RP11-774G5.1, RP3-388N15.2, SNRPFP3, USP9YP19, OR6C73P, RP5-1114G22.1, MRPS31P1, RBMY2CP, RBMY2DP, RP11-10A14.8, RP11-552J9.13
